Organism: Mus musculus
Source: PathWhiz, Enrichment Map gene sets
Note: members projected from human orthologs

Genes (3):
- Rpe (ribulose-5-phosphate-3-epimerase)
- Rpia (ribose 5-phosphate isomerase A)
- Tpi1 (triosephosphate isomerase 1)

Pathway: Calvin-Benson Cycle
Identifier: PW012957
